Jacksonian Seizure
Homo sapiens, DisGeNET, all sources

UMLS: C0022333
Class: Disease or Syndrome

Score 0.3 or more (101):
ABAT, ACAT1, ACHE, ADCYAP1, ADORA2A, ADRA1B, AGT, ALAD, ALPL, APEX1, APOE, ATP7A, BCHE, BDNF, CAT, CCK, CHAT, CHRM1, CHRNA3, CHRNA4, CHRNA5, CHRNA7, CHRNB4, CLU, ABCC2,
CNR1, CRH, CYP11A1, DRD1, DRD2, DRD3, FAAH, FGF2, FOXG1, FOS, GABRA5, GAD2, GAMT, GNB3, GRIK1, HTR1A, HTR1B, IDH2, IFNB1, IL1B, IL6, IMPA1, INS, KCNA2, KCNJ11,
KCNQ2, LEP, LETM1, MECP2, MT3, NGF, NGFR, NOS1, NOS2, NPY, OPRK1, OPRM1, OXT, PAM, PDYN, POLG, POMC, PRKCD, PTGS2, PVALB, REST, SLC1A1, SLC2A1, SLC6A1, SLC6A2,
SLC8A1, SLC8A3, SOD2, SST, SSTR2, CDKL5, SYN2, TBCD, TCF4, TRH, TSC1, TSC2, SLC30A1, MPDZ, NRP2, SIGMAR1, PNKP, GHRL, RBFOX1, CNNM2, PLPPR1, SLC17A7, SLC12A5, MIB1, PIGM,
HCN1

Score 0.1 to 0.3 (1):
ABCB1
